# ITGA8

Organism: Homo sapiens
Source: Harmonizome dataset Pathway Commons Protein-Protein Interactions
Set type: interacting protein
Association: protein-protein associations from low-throughput or high-throughput protein-protein interaction data
Measurement: association by data aggregation

integrin, alpha 8. Integrins are heterodimeric transmembrane receptor proteins that mediate numerous cellular processes including cell adhesion, cytoskeletal rearrangement, and activation of cell signaling pathways. Integrins are composed of alpha and beta subunits. This gene encodes the alpha 8 subunit of the heterodimeric integrin alpha8beta1 protein. The encoded protein is a single-pass type 1 membrane protein that contains multiple FG-GAP repeats. This repeat is predicted to fold into a beta propeller structure. This gene regulates the recruitment of mesenchymal cells into epithelial structures, mediates cell-cell interactions, and regulates neurite outgrowth of sensory and motor neurons. The integrin alpha8beta1 protein thus plays an important role in wound-healing and organogenesis. Mutations in this gene have been associated with renal hypodysplasia/aplasia-1 (RHDA1) and with several animal models of chronic kidney disease. Alternate splicing results in multiple transcript variants encoding distinct isoforms. [provided by RefSeq, Apr 2014] (NCBI Entrez Gene Database, 8516)

Genes (8):
ARF6 FN1 FYN ITGB1 NPNT TNC UBC VTN

Link: http://www.ncbi.nlm.nih.gov/gene/8516
